# regulation of DNA replication (GO:0006275)

Organism: Danio rerio
Source: FishEnrichr library GO Biological Process GeneRIF Predicted zscore
Set type: genes predicted for the term from their co-expression with genes already linked to it

Genes (115):
ajuba akap12b akt2 alcamb apela arf1 asb11 aurka bmp2b brd2a ccnd1 ccne1 cdc25b cdk2 cdk9 cdt1 cenpw chd7 cnot8 ctcf ctnna1 cxcr4a cyp26a1 ddx27 ddx39ab
ddx46 dhfr dhx16 dkc1 dtl dvl2 eif4ebp3l elavl1a esco2 etv4 ezh2 fbl foxh1 foxi1 gar1 gdf3 gpc4 gspt1l hcfc1a hdac1 heatr1 her1 her5 her7 id1
irx7 kri1 lbr mapk14a metap2b mthfd1b mych ncaph nipblb nolc1 nop10 nucleolin nusap1 panx1a pcna pes1 pip5k1aa plrg1 pou5f3 prim1 prmt6 prps1a rac1a racgap1 rap1aa
rarab ror2 ruvbl1 ruvbl2 ryk sae1 sall4 selenoh sfrp1a slc16a1b slc43a1a smad5 smarca4a smarcc1a smo smyd5 snai1a snu13b snw1 sox11b sox19a sox3 sp5l ssrp1a stm
tbx16 tdgf1 tor1 tp53 ttk uhrf1 unga utp25 vangl2 vgll4l vox vrtn wdr36 wee1 ybx1
